familial partial lipodystrophy type 6
Xenopus tropicalis, Alliance of Genome Resources disease annotations

A familial partial lipodystrophy characterized by autosomal recessive inheritance that has material basis in mutation in the LIPE gene on chromosome 19q13.

Identifier: DOID:0070206
Synonyms: familial partial lipodystrophy associated with LIPE mutations; FPLD6; LIPE-related condition; LIPE-related familial partial lipodystrophy; LIPE-related FPLD
Parent terms: is a familial partial lipodystrophy; is a autosomal recessive disease
Evidence codes: IEA electronic annotation

Associated genes (1):
- lipe (lipase, hormone-sensitive): implicated via orthology, IEA based on LIPE (Hsa)
